# ZNF177 (zinc finger protein 177)

Organism: Homo sapiens
Source: ChEA3 tissue library, ovary
Content: genes co-expressed with the factor in samples of this tissue

Co-expressed genes (300):
RP11-91J3.1, OR4A41P, RP11-395A23.1, VN1R76P, OR7E89P, RP11-629B11.4, CEACAMP9, CTD-2014N11.2, ZSWIM5P1, KRT18P51, RP11-760D2.13, TRAV1-1, GCSHP2, OR5B3, ZPBP2, RP11-665E10.5, SPATA31D2P, MKNK2P1, EFCAB14P1, RP11-64C12.3, OR7E159P, DPRXP3, TMEM196, OR4E2, RP11-864G5.1,
RP11-688H10.1, RP11-365D9.1, CLDN18, RP11-30P21.2, ZFRP1, XPO6P1, MFSD1P1, MTND5P35, OR7E116P, MTCO2P11, CTD-2381F24.1, SRPK2P1, PBX2P1, TMEM207, AC004987.9, TRIM60P18, KLHL10, SKP1P3, RP11-1082I11.2, MED15P6, OR6V1, SEPTIN14P19, FTH1P22, DNAJC8P1, ARHGAP40,
RP11-18M17.1, UBE2V1P6, PIGUP1, RPL23AP25, CTD-2158P22.1, ANKK1, RPL36AP43, LINC00266-2P, OR14J1, RPL7AP26, PMS2P4, WFDC11, SPANXN1, AC009963.5, CDC27P1, H2AZP4, ANKDD1B, FABP2, RP11-23F23.3, MTND1P28, DPH3P1, AC105342.1, BCAS2P2, RP11-428G5.7, ZNF10,
IL17RE, P2RY10, DDX43P1, MTND5P6, TRAV8-3, RP11-503N18.5, CD33, KRT8P31, VPS54, RP11-369K16.1, TMX2-CTNND1, ZNF75BP, AE000660.4, KCNK4, RP13-401N8.3, ZNF831, FAR1P1, OR4A19P, ASCL3, SCLY, GAPDHP71, RP11-69L16.6, RPL10AP1, SYNPR, BTBD10P1,
METTL14, HNRNPA1P49, MYT1, AC090602.2, HNRNPA3P11, STOX1, RP3-499B10.3, POLE, RP11-382B18.3, SH2D4A, OSTCP8, AC005517.3, TMA16P2, PLD4, ITM2BP1, ATP6V0A4, SHANK1, ZNF90P1, KRT37, AC019070.1, SNAPC5, OR2A13P, C3orf86P, SLC9A8, KRTAP3-1,
GTF2IRD2P1, OR4K7P, FAM3A, CD300LD, CSMD2, KRT19P2, ZNF224, ZNF841, CFAP91, CASTOR3P, ARG2, ZNF280A, MRPS31, RP11-157J24.1, MTND5P7, AC093106.4, CTD-2313D3.1, LRRC39, URGCP, RGS17, RP3-425P12.4, FPGT-TNNI3K, CLEC3A, RBP7, RP11-146E13.5,
FAM133DP, RP11-309P22.1, ENSAP2, SP3P, PTH1R, EBF2, EIF2B1, GUCA1C, ZCWPW1, MED17, MROH1, AC156455.2, IMPDH1P6, GFI1B, PRKG1, YWHAQP5, RP11-686G8.1, CCSER1, RP11-288K12.1, CCL23, AKAP10, RP4-593M8.1, YWHAEP7, XXBAC-BPG181M17.5, RTEL1P1,
TMEM255A, BRAP, BP-2171C21.6, TRPV4, OR10J8P, GOLGA6L17P, RP11-486B10.4, ZNF33BP1, RP11-449H3.1, DHDDS, AL592183.1, FXYD7, ABC7-42418200C9.1, CYP2A7, SSX1, HHAT, ACSF3, SHISAL1, KLRK1, GLIPR1L2, GPR82, RP11-3K24.1, RP11-597D13.7, PTTG2, PLA2G4C,
FHIT, HOXC8, WDR11, SWT1, TEX55, RPN1, CD8B, KCNN2, SMAP2, RIPPLY3, PTPN5, MEGF10, ZG16, ACTG1P16, PTGES3L, USP29, CDK10, EYA1, AIF1L, ANGEL2, SEPTIN7P9, CHSY3, RP1-102E24.6, CTD-3018O17.6, ZNF763,
AACSP1, CENPBD1P, CD28, SLC25A52, PRPF6, KCNAB1, SEC13P1, RP11-553D4.2, SCML4, ZNF592, FMC1-LUC7L2, SENP6, RP11-419C5.2, SHOX2, ATF7IP2, DPH6, RP13-104F24.1, RP11-83J16.1, ZNF350, RUFY3, RLIMP1, TUBBP1, RPL29P25, PGLYRP4, RPL9P3,
CHIAP2, ZNF605, HYCC1, ZNF740, EGFEM1P, LAPTM4BP1, DGCR6, DRC11L, SLC7A15P, CACNG8, AC000367.1, AC005534.6, BRAFP1, LCT, LRRC34, AKAP4, TRMT9B, EFCAB3, TXNP1, RP3-391O22.3, GLB1L, RP11-391L3.5, NPAS1, L3HYPDH, ERCC6L2,
GUCA1A, PMS2P11, EIF1P3, STMN4, AC011043.2, AC011841.1, IPO7P1, IFT20, PRR16, LRRIQ1, TCEA1P2, FAM216B, LA16C-60H5.7, CHST6, BTNL8, PTBP2, NXNL2, CHTOP, ESF1, APC, GSTZ1, TPI1P2, AKIRIN2, GIMAP2, GPATCH2
